ELMO2 (Homo sapiens): relations recorded in MSigDB transcription factor motif sets

ELMO2 has its expression controlled by E2F1; HOXA4; LEF1; MEF2A; MEIS1; SP1; VSX1.